hydroureter
Mus musculus (genes given as human orthologs), Harmonizome dataset MPO Gene-Phenotype Associations

The distention of the ureter with urine. (Human Phenotype Ontology, HP_0000072)

Link: http://www.informatics.jax.org/searches/Phat.cgi?id=MP:0000536
Set type: phenotype
Association: gene-phenotype associations from phenotyping studies of knockout mice
Measurement: association by various assays depending on phenotype

Genes (17):
BMP5, ANP32B, TSHZ3, BMP7, AQP2, SOX9, LZTS2, BMP4, DLG1, FOXC1, SPRY1, AGTR2, PAX2, FSTL1, ROBO1, FOXD2, SLIT2
